Organism: Xenopus tropicalis
Source: Alliance of Genome Resources disease annotations
Evidence codes: IEA electronic annotation

Associated genes (13):
- bet1l (Bet1 golgi vesicular membrane trafficking protein like): implicated via orthology, IEA based on BET1L (Hsa)
- tnrc6b (trinucleotide repeat containing 6B): implicated via orthology, IEA based on TNRC6B (Hsa)
- col4a2 (collagen, type IV, alpha 2): marker via orthology, IEA based on COL4A2 (Hsa)
- ada.2 (adenosine deaminase, gene 2): implicated via orthology, IEA based on ADA (Hsa)
- irs1 (insulin receptor substrate 1): marker via orthology, IEA based on IRS1 (Hsa)
- nuak1 (NUAK family kinase 1): implicated via orthology, IEA based on NUAK1 (Hsa)
- dapk1 (death associated protein kinase 1): implicated via orthology, IEA based on DAPK1 (Hsa)
- col6a3 (collagen type VI alpha 3 chain): marker via orthology, IEA based on COL6A3 (Hsa)
- col4a1 (collagen, type IV, alpha 1): marker via orthology, IEA based on COL4A1 (Hsa)
- tsc2 (TSC complex subunit 2): implicated via orthology, IEA based on Tsc2 (Mmu)
- ada (adenosine deaminase): implicated via orthology, IEA based on ADA (Hsa)
- gstm1 (glutathione S-transferase mu 1): implicated via orthology, IEA based on GSTM5 (Hsa)
- ntm (neurotrimin): marker via orthology, IEA based on NTM (Hsa)

Further genes annotated to more specific terms (1):
bcl2l1

Disease: uterine fibroid
An uterine benign neoplasm derived from the smooth muscle layer of the uterus.
Identifier: DOID:13223
Synonyms: leiomyoma of corpus uteri; plexiform leiomyoma; UL; uterine fibroids; uterine leiomyoma; uterus fibroma
Parent terms: is a fibroma; is a uterine benign neoplasm; is a leiomyoma
Child terms with annotated genes: subserous uterine fibroid (1); uterus interstitial leiomyoma (1)
